Organism: Homo sapiens
Source: Harmonizome dataset Biocarta Pathways
Set type: pathway
Association: protein-pathway associations from curated pathways
Measurement: association by literature curation

Genes (12):
- KPNA2 (karyopherin subunit alpha 2)
- KPNB1 (karyopherin subunit beta 1)
- NUP153 (nucleoporin 153)
- NUP210 (nucleoporin 210)
- NUP214 (nucleoporin 214)
- NUP62 (nucleoporin 62)
- NUTF2 (nuclear transport factor 2)
- RAN (RAN, member RAS oncogene family)
- RANBP1 (RAN binding protein 1)
- RANBP2 (RAN binding protein 2)
- RANGAP1 (Ran GTPase activating protein 1)
- RCC1 (regulator of chromosome condensation 1)

Gene set: mechanism of protein import into the nucleus
Link: http://cgap.nci.nih.gov/Pathways/BioCarta/h_npcPathway
